# TCMDC-124518

Organism: Homo sapiens
Source: DGIdb

Targets (12):
- BAZ2B (bromodomain adjacent to zinc finger domain 2B): DTC
- CBX1 (chromobox 1): DTC
- EHMT2 (euchromatic histone lysine methyltransferase 2): DTC
- GMNN (geminin DNA replication inhibitor): DTC
- IDH1 (isocitrate dehydrogenase (NADP(+)) 1): DTC
- KDM4A (lysine demethylase 4A): DTC
- KDM4E (lysine demethylase 4E): DTC
- KMT2A (lysine methyltransferase 2A): DTC
- MAPT (microtubule associated protein tau): DTC
- MEN1 (menin 1): DTC
- PLK1 (polo like kinase 1): DTC
- VDR (vitamin D receptor): DTC
